Disease: Transient Cerebral Ischemia
Species: Homo sapiens
Database: DisGeNET, all sources
UMLS: C0917805
Class: Disease or Syndrome

Score 0.3 or more (10):
- SOD2 (superoxide dismutase 2)
- ADORA1 (adenosine A1 receptor)
- BAD (BCL2 associated agonist of cell death)
- C3 (complement C3)
- CASP9 (caspase 9)
- ILK (integrin linked kinase)
- SOD1 (superoxide dismutase 1)
- HTRA2 (HtrA serine peptidase 2)
- CYCS (cytochrome c, somatic)
- NDRG2 (NDRG family member 2)

Score 0.1 to 0.3 (1):
NOTCH3

Score below 0.1, mostly text-mined (87):
- GABPA (GA binding protein transcription factor subunit alpha)
- NFE2L2 (NFE2 like bZIP transcription factor 2)
- MTHFR (methylenetetrahydrofolate reductase)
- ABCD2 (ATP binding cassette subfamily D member 2)
- BRCA1 (BRCA1 DNA repair associated)
- APOE (apolipoprotein E)
- CRP (C-reactive protein)
- CTSB (cathepsin B)
- ACE (angiotensin I converting enzyme)
- EDN1 (endothelin 1)
- GSK3B (glycogen synthase kinase 3 beta)
- ABCD3 (ATP binding cassette subfamily D member 3)
- PER2 (period circadian regulator 2)
- ALB (albumin)
- AQP4 (aquaporin 4)
- AVP (arginine vasopressin)
- BSG (basigin (Ok blood group))
- CALB1 (calbindin 1)
- CAT (catalase)
- CD74 (CD74 molecule)
- CDK5 (cyclin dependent kinase 5)
- CYP2C19 (cytochrome P450 family 2 subfamily C member 19)
- F2 (coagulation factor II, thrombin)
- F5 (coagulation factor V)
- F10 (coagulation factor X)
- FABP2 (fatty acid binding protein 2)
- FCN1 (ficolin 1)
- FOXO3 (forkhead box O3)
- GIP (gastric inhibitory polypeptide)
- GLA (galactosidase alpha)
- GPX3 (glutathione peroxidase 3)
- GRINA (glutamate ionotropic receptor NMDA type subunit associated protein 1)
- HDAC1 (histone deacetylase 1)
- HDAC2 (histone deacetylase 2)
- HMOX2 (heme oxygenase 2)
- IGF1 (insulin like growth factor 1)
- IL1RN (interleukin 1 receptor antagonist)
- ITGA2B (integrin subunit alpha 2b)
- JAK2 (Janus kinase 2)
- MAP6 (microtubule associated protein 6)
- MC4R (melanocortin 4 receptor)
- MMP1 (matrix metallopeptidase 1)
- MMP12 (matrix metallopeptidase 12)
- MT2A (metallothionein 2A)
- NSF (N-ethylmaleimide sensitive factor, vesicle fusing ATPase)
- OLR1 (oxidized low density lipoprotein receptor 1)
- PCSK1 (proprotein convertase subtilisin/kexin type 1)
- PIK3CA (phosphatidylinositol-4,5-bisphosphate 3-kinase catalytic subunit alpha)
- PIK3CB (phosphatidylinositol-4,5-bisphosphate 3-kinase catalytic subunit beta)
- PIK3CD (phosphatidylinositol-4,5-bisphosphate 3-kinase catalytic subunit delta)
- PIK3CG (phosphatidylinositol-4,5-bisphosphate 3-kinase catalytic subunit gamma)
- RET (ret proto-oncogene)
- RRAD (RRAD, Ras related glycolysis inhibitor and calcium channel regulator)
- SHBG (sex hormone binding globulin)
- SLC1A1 (solute carrier family 1 member 1)
- SPP1 (secreted phosphoprotein 1)
- STAT3 (signal transducer and activator of transcription 3)
- TCF7L2 (transcription factor 7 like 2)
- TLR4 (toll like receptor 4)
- TNF (tumor necrosis factor)
- TNFRSF1A (TNF receptor superfamily member 1A)
- TNFRSF1B (TNF receptor superfamily member 1B)
- TP53 (tumor protein p53)
- TTR (transthyretin)
- PLA2G7 (phospholipase A2 group VII)
- WASF1 (WASP family member 1)
- SELENBP1 (selenium binding protein 1)
- MSC (musculin)
- PDCD11 (programmed cell death 11)
- JMJD6 (jumonji domain containing 6, arginine demethylase and lysine hydroxylase)
- CBX5 (chromobox 5)
- CADM1 (cell adhesion molecule 1)
- TXN2 (thioredoxin 2)
- BBC3 (BCL2 binding component 3)
- KCNK10 (potassium two pore domain channel subfamily K member 10)
- CCHCR1 (coiled-coil alpha-helical rod protein 1)
- PBK (PDZ binding kinase)
- DENND11 (DENN domain containing 11)
- NMNAT1 (nicotinamide nucleotide adenylyltransferase 1)
- IMMP2L (inner mitochondrial membrane peptidase subunit 2)
- NLRP3 (NLR family pyrin domain containing 3)
- CADM2 (cell adhesion molecule 2)
- TSPAN33 (tetraspanin 33)
- CIMT (Carotid intimal medial thickness)
- MIR103A1 (microRNA 103a-1)
- MIR125A (microRNA 125a)
- MIR143 (microRNA 143)
